# GPI-anchor transamidase complex

Organism: Mus musculus
Source: Gene Ontology annotations
Aspect: cellular component
Evidence codes: IBA biological aspect of ancestor; IDA direct assay; IEA electronic annotation; ISO sequence orthology; ISS sequence or structural similarity

An enzyme complex which in humans and yeast consists of at least five proteins; for example, the complex contains GAA1, GPI8, PIG-S, PIG-U, and PIG-T in human, and Gaa1p, Gab1p, Gpi8p, Gpi16p, and Gpi17p in yeast. Catalyzes the posttranslational attachment of the carboxy-terminus of a precursor protein to a GPI-anchor.

Genes annotated directly (5):
- Gpaa1 (GPI anchor attachment protein 1): part of, IEA; ISS; IBA; ISO
- Pigk (phosphatidylinositol glycan anchor biosynthesis, class K): part of, IEA; ISS; IBA; ISO
- Pigs (phosphatidylinositol glycan anchor biosynthesis, class S): part of, IDA PMID:11483512; IEA; IBA; ISO
- Pigt (phosphatidylinositol glycan anchor biosynthesis, class T): part of, IDA PMID:11483512; IEA; IBA; ISO
- Pigu (phosphatidylinositol glycan anchor biosynthesis, class U): part of, IEA; ISS; IBA; ISO

Identifier: GO:0042765
Synonyms: GPIT complex
Parent terms: is a caspase complex; is a membrane protein complex; is a endoplasmic reticulum protein-containing complex; is a transferase complex; part of endoplasmic reticulum membrane
